Progressive Neurological Conditions (part 3 of 15)
Homo sapiens, PanelApp Australia gene panels (green: diagnostic grade; amber: borderline; red: low evidence)

Parent terms: is a Neurology and neurodevelopmental disorders

Genes on the panel, continued:
- CASQ1: green, (monoallelic; Myopathy, vacuolar, with CASQ1 aggregates MIM#616231) PMID:30258016; (monoallelic; Myopathy, vacuolar, with CASQ1 aggregates 616231) PMID:30258016
- CASR: green, (monoallelic; Hypocalcemia, autosomal dominant, MIM# 601198) PMID:32775520 PMID:35402765 | red, (monoallelic; Epilepsy, MONDO:0005027)
- CAT: green, (unknown)
- CAV3: green, (monoallelic; Myopathy, distal, Tateyama type 614321; Rippling muscle disease 2 606072) PMID:26185955; (both monoallelic and biallelic; Muscular dystrophy, limb-girdle, type IC 607801; Rippling muscle disease 606072)
- CBL: green, (monoallelic; early-onset moyamoya angiopathy; Noonan syndrome-like disorder with or without juvenile myelomonocytic leukemia, 613563) PMID:25283271 PMID:28343148
- CBS: green, (biallelic; Homocystinuria, B6-responsive and nonresponsive types MIM#236200; disorder of intracellular cobalamin metabolism) PMID:7967489
- CBY1: green, (biallelic; intellectual disability; cerebellar ataxia) PMID:33131181 PMID:25103236
- CC2D2A: green, (biallelic; Joubert syndrome 9, MIM#612285) PMID:18387594 PMID:18950740
- CCDC186: green, (biallelic; Neurodevelopmental disorder, MONDO:0700092, CCDC186-related) PMID:33259146 PMID:37569695
- CCDC22: red, (x-linked; Ritscher-Schinzel syndrome 2 MIM#300963)
- CCDC28B (coiled-coil domain containing 28B): red, (other; {Bardet-Biedl syndrome 1, modifier of}, 209900)
- CCDC82: green, (biallelic; Neurodevelopmental disorder, MONDO:0700092, CCDC82-related) PMID:35373332 PMID:35118659
- CCDC88A: green, (biallelic; PEHO syndrome-like, 617507) PMID:26917597 PMID:30392057
- CCDC88C: green, (biallelic; Hydrocephalus, congenital, 1	MIM#236600) | amber, (monoallelic; autosomal dominant spinocerebellar ataxia; ?Spinocerebellar ataxia 40, 616053) PMID:25062847 PMID:30398676; (monoallelic; Early-onset pure hereditary spastic paraplegia) PMID:33602173
- CCM2: green, (monoallelic; Cerebral cavernous malformations 2; Cerebral Cavernous Malformation) PMID:14624391 PMID:20301470 | red, (monoallelic; Cerebral cavernous malformations-2, MIM#603284) PMID:32702807
- CCND2: red, (monoallelic; Megalencephaly-polymicrogyria-polydactyly-hydrocephalus syndrome 3 MIM#615938)
- CCNF (cyclin F): amber, (monoallelic; Frontotemporal dementia and/or amyotrophic lateral sclerosis 5, MIM# 619141) PMID:29102476 PMID:31577344; (monoallelic; Frontotemporal dementia and/or amyotrophic lateral sclerosis 5, MIM# 619141) PMID:27080313
- CCT3: green, (monoallelic; Neurodevelopmental disorder with speech or visual impairment and brain hypomyelination, MIM# 621034) PMID:39480921
- CCT5: amber, (biallelic; Neuropathy, hereditary sensory, with spastic paraplegia, 256840; HMSN) PMID:16399879 PMID:25124038; (biallelic; Neuropathy, hereditary sensory, with spastic paraplegia, 256840; HSAN with spastic paraplegia) PMID:12874111 PMID:16399879 | red, (biallelic; Neuropathy, hereditary sensory, with spastic paraplegia; Sensory Neuropathy with Spastic Paraplegia) PMID:16399879
- CCT6A: amber, (monoallelic; neurodevelopmental disorder MONDO:0700092, CCT6A-related) PMID:39480921
- CD320: amber, (biallelic; Methylmalonic aciduria, transient, due to transcobalamin receptor defect MIM#613646; Disorders of cobalamin absorption, transport and metabolism) PMID:29663633 PMID:27604308
- CD59: green, (biallelic; Hemolytic anemia, CD59-mediated, with or without immune-mediated polyneuropathy	612300) PMID:24382084 PMID:23149847
- CD99L2: green, (x-linked; Neurodevelopmental disorder, MONDO:0700092; CD99L2-related) PMID:41690933
- CDC42BPB: amber, (monoallelic; Chilton-Okur-Chung neurodevelopmental syndrome, MIM# 619841) PMID:32031333
- CDK13: green, (monoallelic; Congenital heart defects, dysmorphic facial features, and intellectual developmental disorder MIM#617360)
- CDK19: green, (monoallelic; Intellectual disability; epileptic encephalopathy) PMID:32330417
- CDK5 (cyclin dependent kinase 5): green, (biallelic; Lissencephaly 7 with cerebellar hypoplasia 	MIM#616342) PMID:25560765 PMID:40186457
- CDKL5: green, (x-linked; Developmental and epileptic encephalopathy 2, MIM# 300672) PMID:19793311
- CECR2: green, (monoallelic; Neurodevelopmental disorder, MONDO:0700092, CECR2-related; neural tube defects, susceptibility to MONDO:0020705, CECR2-related) PMID:41964217 PMID:37424722
- CELF2 (CUGBP Elav-like family member 2): green, (monoallelic; Developmental and epileptic encephalopathy 97, MIM#619561) PMID:33131106
- CELF4: green, (monoallelic; Neurodevelopmental disorder, MONDO:0700092, CELF4-related) PMID:40108438
- CELSR1: green, (biallelic; Neurodevelopmental disorder (MONDO:0700092), CELSR1-related) PMID:41530147 PMID:36453712
- CENPF: red, (biallelic; Stromme syndrome	MIM#243605) PMID:35488810
- CEP152: red, (biallelic; Seckel syndrome 5  613823) PMID:21131973
- CEP290: green, (biallelic; Joubert syndrome 5, MIM# 610188) PMID:18327255 PMID:20690115
- CEP41: green, (biallelic; Joubert syndrome 15, MIM# 614464) PMID:22246503
- CEP63: red, (biallelic; Seckel syndrome 6  614728) PMID:21983783
- CEP85L: green, (monoallelic; Lissencephaly, posterior predominant) PMID:32097630
- CEP89: amber, (biallelic; Mitochondrial complex IV deficiency) PMID:23575228
- CERS1: green, (biallelic; Epilepsy, progressive myoclonic, 8 MIM#616230) PMID:24782409 PMID:21625621
- CERT1: green, (monoallelic; Neurodevelopmental disorder with hypotonia, speech delay, and dysmorphic facies (MIM#616351))
- CFAP276 (cilia and flagella associated protein 276): amber, (monoallelic; Charcot-Marie-Tooth disease, intermediate or demyelinating) PMID:31199454 PMID:32592472
- CHCHD10: green, (monoallelic; Frontotemporal dementia and/or amyotrophic lateral sclerosis 2, MIM# 615911) PMID:24934289 PMID:31690696; (monoallelic; Spinal muscular atrophy, Jokela type: 615048; CMT2) PMID:22535186 PMID:27066538; (monoallelic; autosomal dominant mitochondrial myopathy with exercise intolerance MONDO:0014532) PMID:30874923 PMID:29112723; (monoallelic; Frontotemporal dementia and/or amyotrophic lateral sclerosis 2 615911; Spinal muscular atrophy, Jokela type 615048) PMID:24934289 PMID:25428574; 1 more | red, (monoallelic; autosomal dominant mitochondrial myopathy with exercise intolerance MONDO:0014532) PMID:24934289
- CHCHD2: green, (monoallelic; Parkinson disease 22, autosomal dominant MIM#616710) PMID:32068847 PMID:25662902
- CHCHD4 (coiled-coil-helix-coiled-coil-helix domain containing 4): red, (biallelic; Mitochondrial disease, MONDO:0044970, CHCHD4-related) PMID:41981912 PMID:26004228
- CHD1: green, (monoallelic; Pilarowski-Bjornsson syndrome, MIM#617682) PMID:28866611
- CHD2: green, (monoallelic; Epileptic encephalopathy, childhood-onset (MIM # 615369))
- CHD3: green, (monoallelic; Snijders Blok-Campeau syndrome MIM#618205)
- CHD4: green, (monoallelic; Sifrim-Hitz-Weiss syndrome, MIM# 617159; Childhood idiopathic epilepsy and sinus arrhythmia) PMID:27479907 PMID:27616479 | amber, (monoallelic; Moya Moya; Sifrim-Hitz-Weiss syndrome, MIM#	617159) PMID:31474762
- CHD5: green, (monoallelic; Intellectual disability; Epilepsy) PMID:33944996
- CHD8: amber, (monoallelic; Neurodevelopmental disorder, CHD8-related, MIM#615032; Dystonia) PMID:34415117
- CHKA: green, (biallelic; Neurodevelopmental disorder with microcephaly, movement abnormalities, and seizures, MIM#620023) PMID:35202461
- CHKB: green, (biallelic; Muscular dystrophy, congenital, megaconial type, MIM#	602541; Intellectual disability) PMID:21665002 PMID:23692895 | amber, (biallelic; megaconial type congenital muscular dystrophy MONDO:0011246; recurrent rhabdomyolysis) PMID:26782016 PMID:37011121; (biallelic; megaconial type congenital muscular dystrophy MONDO:0011246; CHKB-Related Muscular Dystrophy) PMID:37011121
- CHMP1A: red, (biallelic; Pontocerebellar hypoplasia, type 8, 614961)
- CHMP2B: green, (monoallelic; Frontotemporal dementia and/or amyotrophic lateral sclerosis 7 (MIM#600795; MONDO:0010936)) PMID:20301378 PMID:16041373; (monoallelic; Frontotemporal dementia and/or amyotrophic lateral sclerosis 7 (MIM#600795, MONDO:0010936)) PMID:20301378 PMID:16041373 | red, (monoallelic; familial frontotemporal lobar degeneration (ALS17); Frontotemporal dementia and/or amyotrophic lateral sclerosis 1) PMID:20301378
- CHMP3: amber, (biallelic; Hereditary spastic paraplegia (MONDO:0019064), CHMP3-related)
- CHP1: amber, (biallelic; Spastic ataxia 9, autosomal recessive, OMIM #618438) PMID:29379881 PMID:32787936
- CHRM1: red, (monoallelic; Neurodevelopmental disorder; intellectual disability) PMID:34212451 PMID:31981491
- CHRNA1: green, (biallelic; myasthenic syndrome, congenital, 1B, fast-channel MONDO:0012156) PMID:36634413
- CHRNA2: green, (monoallelic; Epilepsy, nocturnal frontal lobe, type 4 MIM#610353) PMID:16826524 PMID:25770198
- CHRNA4: green, (monoallelic; Epilepsy, nocturnal frontal lobe, 1, MIM# 600513) PMID:14623738 PMID:23114665
- CHRNA7: red, (biallelic; intellectual disability; seizures) PMID:20979196 PMID:21596161
- CHRNB2: green, (monoallelic; Epilepsy, nocturnal frontal lobe, 3, MIM# 605375) PMID:11062464 PMID:11104662
- CHST14: green, (biallelic; Ehlers-Danlos syndrome, musculocontractural type 1, MIM# 601776) PMID:26373698
- CHST3: green, (biallelic; Spondyloepiphyseal dysplasia with congenital joint dislocations, MIM# 143095) PMID:18513679
- CHST6: green, (biallelic; Macular corneal dystrophy, MIM# 217800, MONDO:0009020) PMID:11818380 PMID:16207214
- CHST8: red, (biallelic; Peeling Skin Syndrome) PMID:22289416 PMID:28204496
- CHSY1: green, (biallelic; Temtamy preaxial brachydactyly syndrome, MIM# 605282, MONDO:0011533; CHSY1-CDG (Disorders of protein O-glycosylation, O-mannosylglycan synthesis deficiencies)) PMID:21129728 PMID:21129727
- CIAO1: green, (biallelic; Multiple mitochondrial dysfunctions syndrome 10, MIM#620960) PMID:38411040 PMID:38196629
- CIC: green, (monoallelic; Mental retardation, autosomal dominant 45, MIM# 617600) PMID:28288114; (monoallelic; Mental retardation, autosomal dominant 45 617600)
- CISD2: green, (biallelic; Wolfram syndrome 2 MIM#604928) PMID:29237418 PMID:28335035
- CIZ1: amber, (monoallelic; Dystonia 23, 614860) PMID:27163549 PMID:29154038
- CLASP1: red, (biallelic; neurodevelopmental disorder MONDO:0700092, CLASP1-related) PMID:39040917
- CLCC1: amber, (monoallelic; amyotrophic lateral sclerosis MONDO:0004976) PMID:37916886 PMID:37142673
- CLCN2: green, (biallelic; Leukoencephalopathy with ataxia, MIM# 615651) PMID:29403011 PMID:29403012; (biallelic; Leukoencephalopathy with ataxia, MIM#	615651) PMID:23707145 | red, (monoallelic; {Epilepsy, juvenile myoclonic, susceptibility to, 8}, 607628; {Epilepsy, juvenile absence, susceptibility to, 2}, 607628) PMID:23707145 PMID:19191339
- CLCN3: green, (both monoallelic and biallelic (but biallelic mutations cause a more severe disease form); Neurodevelopmental disorder with hypotonia and brain abnormalities, MIM# 619512; Neurodevelopmental disorder with seizures and brain abnormalities, MIM#	619517) PMID:34186028
- CLCN4: green, (x-linked; Raynaud-Claes syndrome, MIM#300114; intellectual disability) PMID:27550844
- CLCN6: green, (monoallelic; Benign partial epilepsy; febrile seizures) PMID:25794116 PMID:21107136
- CLCN7: amber, (monoallelic; Hypopigmentation, organomegaly, and delayed myelination and development, MIM# 618541) PMID:31155284
- CLDN10: green, (biallelic; Disorders of magnesium metabolism; HELIX syndrome MONDO:0060564) PMID:28686597
- CLDN11: green, (monoallelic; Hypomyelinating leukodystrophy-22, MIM#619328) PMID:33313762
- CLDN16 (claudin 16): green, (biallelic; Disorders of magnesium metabolism; renal hypomagnesemia 3 MONDO:0009550)
- CLDN19: green, (biallelic; Disorders of magnesium metabolism; renal hypomagnesemia 5 with ocular involvement MONDO:0009548)
- CLDN5: green, (monoallelic; Syndromic disorder, MONDO:0002254, CLDN5-related) PMID:35714222 PMID:36477332; (monoallelic; Syndromic disorder, MONDO:0002254, CLDN5-related)
- CLN3: green, (biallelic; Ceroid lipofuscinosis, neuronal, 3	204200) PMID:19353721; (biallelic; Ceroid lipofuscinosis, neuronal, 3, MIM# 204200; MONDO:0008767) PMID:7553855; (biallelic; Ceroid lipofuscinosis, neuronal, 3 MIM#204200) PMID:19489875 PMID:11342698
- CLN5: green, (biallelic; Ceroid lipofuscinosis neuronal 5, MIM# 256731); (biallelic; Ceroid lipofuscinosis, neuronal, 5, MIM#	256731) PMID:32983231 PMID:15728307; (biallelic; Ceroid lipofuscinosis, neuronal, 5, MIM# 256731; MONDO:0009745) PMID:20157158
- CLN6: green, (biallelic; Ceroid lipofuscinosis, neuronal, 6, MIM# 601780; Ceroid lipofuscinosis, neuronal, Kufs type, adult onset, MIM# 204300) PMID:11791207 PMID:11727201; (biallelic; Ceroid lipofuscinosis, neuronal, Kufs type, adult onset MIM#204300) PMID:30561534
- CLN8: green, (biallelic; Ceroid lipofuscinosis, neuronal, 8, MIM# 600143; Ceroid lipofuscinosis, neuronal, 8, Northern epilepsy variant, MIM# 610003) PMID:10508524 PMID:15024724
- CLP1: green, (biallelic; Pontocerebellar hypoplasia, type 10; dHMN/dSMA)
- CLPB: green, (both monoallelic and biallelic; 3-methylglutaconic aciduria, type VII, with cataracts, neurologic involvement and neutropaenia, MIM# 616271; 3-methylglutaconic aciduria, type VIIA, autosomal d) PMID:25597510 PMID:34140661
- CLPP: green, (biallelic; Perrault syndrome 3, MIM# 614129) PMID:23541340 PMID:27087618; (biallelic; Perrault syndrome 3, MIM# 614129) PMID:25254289; (biallelic; Perrault syndrome 3, MIM#614129) PMID:27899912 | red, (biallelic; Perrault syndrome 3 MIM#614129) PMID:22037954
- CLTC: green, (monoallelic; Mental retardation, autosomal dominant 56, MIM# 617854) PMID:29100083 PMID:26822784
- CLTCL1: amber, (unknown; Congenital insensitivity to pain) PMID:26068709 PMID:29402896
- CMPK2: amber, (biallelic; bilateral striopallidodentate calcinosis, MONDO:0008947, CMPK2-related) PMID:36443312
- CNKSR2: green, (x-linked; Intellectual developmental disorder, X-linked, syndromic, Houge type, MIM# 301008) PMID:34266427
- CNNM2: green, (both monoallelic and biallelic (but biallelic mutations cause a more severe disease form); Hypomagnesemia 6, renal MIM#613882; Hypomagnesemia, seizures, and mental retardation MIM#616418) PMID:34604137 PMID:35170241; (both monoallelic and biallelic (but biallelic mutations cause a more severe disease form); renal hypomagnesemia 6 MONDO:0013480; Disorders of magnesium metabolism)
- CNOT3: amber, (monoallelic; Moya Moya; Intellectual developmental disorder with speech delay, autism, and dysmorphic facies, MIM#	618672) PMID:31474762
- CNOT9: green, (monoallelic; Neurodevelopmental disorder, MONDO:0700092)
- CNP: green, (biallelic; Leukodystrophy, hypomyelinating, 20, MIM# 619071) PMID:32128616 PMID:12590258
- CNPY3: green, (biallelic; Epileptic encephalopathy, early infantile, 60 (MIM 617929)) PMID:29394991 PMID:30237576
- CNTN2: green, (biallelic; Epilepsy, MONDO:0015653, CNTN2-related; Epilepsy, myoclonic, familial adult, 5 MIM#615400) PMID:23518707 PMID:34120799
- CNTNAP1: green, (biallelic; Hypomyelinating neuropathy, congenital, 3, MIM# 618186; Lethal congenital contracture syndrome 7, MIM# 616286) PMID:28374019 PMID:29882456; (biallelic; Hypomyelinating neuropathy, congenital, 3 (MONDO:0017049; MIM#618186)) PMID:29511323 PMID:27881385
- CNTNAP2: green, (biallelic; Cortical dysplasia-focal epilepsy syndrome, MIM# 610042) PMID:16571880 PMID:19896112
- COA3: red, (biallelic; Mitochondrial complex IV deficiency, nuclear type 14, MIM#619058) PMID:25604084
- COA5 (cytochrome c oxidase assembly factor 5): red, (biallelic; Cardioencephalomyopathy, fatal infantile, due to cytochrome c oxidase deficiency 3 616500) PMID:21457908 PMID:36641477
- COA6: green, (biallelic; Mitochondrial complex IV deficiency, nuclear type 13, MIM# 616501; Cardioencephalomyopathy, fatal infantile, MONDO:0014668) PMID:24549041 PMID:25339201
- COA7: green, (biallelic; Spinocerebellar ataxia, autosomal recessive, with axonal neuropathy 3 MIM#618387) PMID:30885959 PMID:29718187; (biallelic; spinocerebellar ataxia, autosomal recessive, with axonal neuropathy 3, MONDO:0020770) PMID:37750949 PMID:37264311; (biallelic; Spinocerebellar ataxia, autosomal recessive, with axonal neuropathy 3 MIM#618387); (biallelic; Spinocerebellar ataxia, autosomal recessive, with axonal neuropathy 3, 618387; Cerebellar atrophy, leukoencephalopathy and spinal cord atrophy in some patients.); 1 more
- COA8: green, (biallelic; Mitochondrial complex IV deficiency, MIM# 220110) PMID:25175347; (biallelic; Mitochondrial complex IV deficiency, nuclear type 17, MIM#619061) PMID:25175347
- COASY: green, (biallelic; OMIM 618266); COASY protein-associated neurodegeneration (CoPAN); (biallelic; neurodegeneration with brain iron accumulation 6, MONDO:0014290; Neurodegeneration with brain iron accumulation 6 615643) PMID:23447832 PMID:24360804; (biallelic; Neurodegeneration with brain iron accumulation 6 MIM#615643; Pontocerebellar hypoplasia, type 12 MIM#618266) PMID:25778941 PMID:24360804 | amber, (biallelic; Neurodegeneration with brain iron accumulation 6, MIM# 615643) PMID:28489334 PMID:24360804 | red, (biallelic; Neurodegeneration with brain iron accumulation 6, MIM#	615643) PMID:27487380 PMID:24360804
- COG1: green, (biallelic; Congenital disorder of glycosylation, type IIg, MIM# 611209) PMID:16537452 PMID:19008299
- COG2: red, (biallelic; Congenital disorder of glycosylation, type IIq (MIM# 617395)) PMID:24784932
- COG3: amber, (biallelic; Congenital disorder of glycosylation, type IIbb, MIM# 620546) PMID:37711075; (biallelic; Congenital disorder of glycosylation, type IIbb, MIM# 620546)
- COG4: green, (biallelic; Congenital disorder of glycosylation, type IIj 613489) PMID:21185756 PMID:19494034 | amber, (biallelic; Congenital disorder of glycosylation, type IIj, MIM#613489)
- COG5 (component of oligomeric golgi complex 5): green, (biallelic; Congenital disorder of glycosylation, type IIi, MIM# 613612) PMID:23228021 PMID:31572517
- COG6: green, (biallelic; Congenital disorder of glycosylation, type IIl, MIM# 614576) PMID:20605848 PMID:23430903 | amber, (biallelic; Coenzyme Q10 deficiency, primary, 6, MIM#614650)
- COG7: green, (biallelic; Congenital disorder of glycosylation, type IIe , MIM#608779) PMID:15107842 PMID:17356545
- COG8: green, (biallelic; Congenital disorder of glycosylation, type IIh, MIM# 611182) PMID:17220172 PMID:28619360 | amber, (biallelic; Congenital disorder of glycosylation, type IIh, 611182) PMID:28619360 PMID:17220172
- COL18A1: green, (biallelic; Knobloch syndrome, type 1, MIM# 267750) PMID:27259167 PMID:25456301
- COL3A1: green, (biallelic; Polymicrogyria with or without vascular-type ehlers-danlos syndrome, MIM # 618343); (monoallelic; Ehlers-Danlos syndrome, type IV  130050)
- COL4A1: green, (monoallelic; Brain small vessel disease 1 with or without ocular anomalies	MONDO:0008289; Microangiopathy and leukoencephalopathy, pontine, autosomal dominant	MONDO:0032814) PMID:35699195 PMID:37272523; (monoallelic; Angiopathy, hereditary, with nephropathy, aneurysms, and muscle cramps, MIM# 611773; Brain small vessel disease with or without ocular anomalies, MIM# 175780) PMID:27794444 PMID:25719457; (monoallelic; Brain small vessel disease with or without ocular anomalies, MIM# 175780) PMID:24372060 PMID:22134833; (monoallelic; Angiopathy, hereditary, with nephropathy, aneurysms, and muscle cramps, 611773; Brain small vessel disease with or without ocular anomalies, 175780); 1 more | red, (monoallelic; Recurrent rhabdomyolysis; infections) PMID:31540749
- COL4A2: green, (both monoallelic and biallelic; Cerebral Palsy MONDO#0006497, COL4A2-related; Brain small vessel disease 2 MIM# 614483) PMID:33528536 PMID:33912663 | amber, (monoallelic; Familial porencephaly MONDO:0020496) PMID:35699195 PMID:37272523 | red, (monoallelic; Brain small vessel disease 2, MIM# 614483) PMID:33577044 PMID:33247988; (monoallelic; Brain small vessel disease 2, 614483) PMID:30413629 PMID:27624120; (monoallelic; Stroke, hemorrhagic MIM#614519) PMID:22209247
- COL6A1 (collagen type VI alpha 1 chain): green, (both monoallelic and biallelic (but biallelic mutations cause a more severe disease form); Bethlem myopathy MIM#158810; Ullrich congenital muscular dystrophy MIM#254090) PMID:20301676 PMID:25535305
- COL6A2: green, (both monoallelic and biallelic (but biallelic mutations cause a more severe disease form); Bethlem myopathy 1 MIM#158810; Ullrich congenital muscular dystrophy 1 MIM#254090) PMID:20301676
- COL6A3: green, (both monoallelic and biallelic (but biallelic mutations cause a more severe disease form); Bethlem myopathy 1 MIM#158810; Ullrich congenital muscular dystrophy 1 MIM#254090) PMID:20301676 PMID:26004199 | amber, (biallelic; Dystonia 27, MIM#616411) PMID:26004199 PMID:32037012
- COLGALT1: green, (biallelic; Brain small vessel disease 3 MIM#618360) PMID:30412317 PMID:33709034 | amber, (biallelic; Brain small vessel disease 3 MIM#618360) PMID:30412317 PMID:33709034
- COQ2: green, (biallelic; Coenzyme Q10 deficiency, primary, 1, MIM# 607426; MONDO:0011829) PMID:16400613 PMID:17332895; (biallelic; Mitochondrial Leukoencephalopathy; General Leukodystrophy & Mitochondrial Leukoencephalopathy) | amber, (biallelic; multiple system atrophy, MONDO:0007803) PMID:39152783 PMID:30242188
- COQ4: green, (biallelic; Coenzyme Q10 deficiency, primary, 7, MIM# 616276) PMID:25658047 PMID:26185144; (biallelic; Coenzyme Q10 deficiency, primary, 7, MIM# 616276; Spastic ataxia 10, autosomal recessive, MIM# 620666) PMID:25658047 PMID:26185144; (biallelic; Coenzyme Q10 deficiency, primary, 7, MIM# 616276; Childhood-onset ataxia) PMID:30225196 PMID:33704555
- COQ5: green, (biallelic; Coenzyme Q10 deficiency, primary 9, MIM#619028) PMID:29044765 PMID:37599337; (biallelic; Coenzyme Q10 deficiency, primary, 9 MIM#619028) PMID:29044765 PMID:37599337
- COQ6: green, (biallelic; Coenzyme Q10 deficiency, primary, 6 MIM#614650) PMID:28125198 | amber, (biallelic; Coenzyme Q10 deficiency, primary, 6, MIM#614650) PMID:21540551
- COQ7: green, (biallelic; Neuronopathy, distal hereditary motor, autosomal recessive 9, MIM# 620402) PMID:36758993; (biallelic; Hereditary spastic paraplegia, COQ7-related (MONDO#0019064)); (biallelic; Coenzyme Q10 deficiency, primary, 8 MIM#616733) PMID:31240163; (biallelic; primary coenzyme Q10 deficiency 8, MONDO:0014754) PMID:37170631 PMID:36759155
- COQ8A: green, (biallelic; Coenzyme Q10 deficiency, primary, 4 MIM#612016); (biallelic; Coenzyme Q10 deficiency, primary, 4 MIM#612016) PMID:32337771; (biallelic; Coenzyme Q10 deficiency, primary, 4, MIM#	612016) PMID:32337771 | red, (biallelic; Coenzyme Q10 deficiency, primary, 4 612016)
- COQ8B: green, (biallelic; Nephrotic syndrome, type 9 MIM#615573) PMID:24270420
- COQ9: green, (biallelic; Coenzyme Q10 deficiency, primary, 5, MIM#614654) PMID:19375058 PMID:26081641 | red, (biallelic; Coenzyme Q10 deficiency, primary, 5 614654)
- COX10: green, (biallelic; Mitochondrial Leukoencephalopathy; General Leukodystrophy & Mitochondrial Leukoencephalopathy); (biallelic; Mitochondrial complex IV deficiency, nuclear type 3, MIM# 619046) PMID:10767350 PMID:12928484 | amber, (biallelic; Mitochondrial complex IV deficiency, nuclear type 3 (MIM#619046)) PMID:10767350; (biallelic; Mitochondrial complex IV deficiency, MIM#220110) PMID:10767350
- COX11: green, (biallelic; Mitochondrial disease (MONDO:0044970), COX11-related) PMID:36030551
- COX14: amber, (biallelic; Mitochondrial complex IV deficiency, nuclear type 10, MIM#	619053) PMID:22243966
- COX15: green, (biallelic; Mitochondrial Leukoencephalopathy; Mitochondrial complex IV disorders); (biallelic; Mitochondrial complex IV deficiency, nuclear type 6, MIM# 615119) PMID:33746038 PMID:32232962 | amber, (biallelic; Cardioencephalomyopathy, fatal infantile, due to cytochrome c oxidase deficiency 2; MIM#615119 and Leigh syndrome #256000) PMID:21412973 PMID:12474143
- COX16: amber, (biallelic; Mitochondrial complex IV deficiency, nuclear type 22, MIM# 619355; Hypertrophic cardiomyopathy) PMID:33169484
- COX18: green, (biallelic; Mitochondrial complex IV deficiency, nuclear type 25, MIM# 621487; Charcot-Marie-Tooth disease, axonal, type 2MM, MIM# 621488) PMID:37468577 PMID:40830826; (biallelic; Mitochondrial complex IV deficiency, nuclear type 25, MIM# 621487; Charcot-Marie-Tooth disease, axonal, type 2MM, MIM# 621488) PMID:40830826
- COX20: green, (biallelic; sensory neuronopathy; sensory neuron disease); (biallelic; Mitochondrial complex IV deficiency, 220110; Mitochondrial complex IV deficiency); (biallelic; Mitochondrial complex IV deficiency, nuclear type 11, MIM#619054) PMID:24202787 PMID:31079202
- COX4I1: green, (biallelic; Mitochondrial complex IV deficiency, nuclear type 16, MIM#619060; regression) PMID:28766551 PMID:22592081
- COX4I2: red, (biallelic; Exocrine pancreatic insufficiency, dyserythropoietic anemia, and calvarial hyperostosis, MIM#612714) PMID:19268275 PMID:22730437
- COX5A: amber, (biallelic; Mitochondrial complex IV deficiency, nuclear type 20, MIM#619064; pulmonary arterial hypertension) PMID:28247525 PMID:35246835
- COX6A1: green, (biallelic; Charcot Marie Tooth disease, recessive intermediate D, 616039; MONDO:0014467) PMID:25152455 PMID:26302975; (biallelic; Charcot Marie Tooth disease, recessive intermediate D, MIM# 616039; MONDO:0014467) PMID:25152455 PMID:26302975
- COX6A2: green, (biallelic; Mitochondrial complex IV deficiency, nuclear type 18, MIM#619062) PMID:31155743 PMID:23460811
- COX6B1: green, (biallelic; Mitochondrial complex IV deficiency, nuclear type 7, MIM# 619051) PMID:18499082 PMID:24781756
- COX7B: green, (x-linked; Linear skin defects with multiple congenital anomalies 2, MIM#300887) PMID:23122588
- COX8A: red, (biallelic; Mitochondrial complex IV deficiency, nuclear type 15, MIM#619059) PMID:26685157
- COXFA4: green, (biallelic; Mitochondrial complex IV deficiency, nuclear type 21, MIM#619065; Leigh syndrome) PMID:30361421 PMID:28988874
- CP: green, (biallelic; Aceruloplasminemia, 604290; Cerebellar ataxia, 604290) PMID:20301666; (biallelic; Aceruloplasminemia); (biallelic; Aceruloplasminaemia, MIM#604290); (biallelic; Hemosiderosis, systemic, due to aceruloplasminemia MIM#604290) PMID:7539672; 1 more | amber, (biallelic; Hemosiderosis, systemic, due to aceruloplasminemia	MIM#604290)
- CPA6: red, (both monoallelic and biallelic; Epilepsy, familial temporal lobe, 5, MIM#614417; Febrile seizures, familial, 11, MIM#614418) PMID:25875328 PMID:21922598
- CPAP: red, (biallelic; Seckel syndrome 4  613676)
- CPLANE1: green, (biallelic; Joubert syndrome 17, MIM#	614615)
- CPLX1 (complexin 1): green, (biallelic; Epileptic encephalopathy, early infantile, 63, MIM#	617976) PMID:26539891 PMID:28422131
- CPOX: green, (monoallelic; Coproporphyria, MIM#121300; Harderoporphyria, MIM#121300)
- CPSF3: green, (biallelic; Neurodevelopmental disorder with microcephaly, hypotonia, and seizures (NEDMHS), MIM#619876) PMID:35121750
- CPT1A: green, (biallelic; CPT deficiency, hepatic, type IA MIM#255120) PMID:25778941 PMID:12189492; (biallelic; CPT deficiency, hepatic, type IA, MIM# 255120) PMID:12189492 PMID:33565078; (biallelic; CPT deficiency, hepatic, type IA, MIM# 255120) PMID:12189492
- CPT1C: amber, (monoallelic; Spastic paraplegia 73, autosomal dominant, MIM#616282; MONDO:0014568) PMID:25751282 PMID:30911584
- CPT2: green, (both monoallelic and biallelic; CPT II deficiency, infantile MIM#600649; CPT II deficiency, lethal neonatal	MIM#608836) PMID:25778941 PMID:12673791; (biallelic; CPT II deficiency, infantile 600649; CPT II deficiency, lethal neonatal 608836); (biallelic; CPT II deficiency, infantile 600649; CPT II deficiency, lethal neonatal 608836) PMID:35028265; (biallelic; CPT II deficiency, myopathic, stress-induced (exercise intolerance and rhabdomyolysis, late onset) 255110)
- CRADD (CARD and death domain containing adaptor protein): green, (biallelic; Intellectual developmental disorder, autosomal recessive 34, with variant lissencephaly, MIM# 614499) PMID:30914828
- CRAT: amber, (biallelic; Neurodegeneration with brain iron accumulation 8, MIM#	617917; Leigh syndrome) PMID:29395073 PMID:31448845
- CRB1: red, (monoallelic; Pigmented paravenous chorioretinal atrophy MIM#172870)
- CREBBP: green, (monoallelic; Menke-Hennekam syndrome 1, MIM#	618332) PMID:29460469
- CRELD1: green, (biallelic; Jeffries-Lakhani neurodevelopmental syndrome, MIM# 620771) PMID:37947183
- CRH: red, (monoallelic; Epilepsy, MONDO:0005027)
- CRLS1: green, (biallelic; Combined oxidative phosphorylation deficiency 57, MIM# 620167) PMID:35147173
- CRPPA: green, (biallelic; Muscular dystrophy-dystroglycanopathy (limb-girdle), type C, 7, 616052) PMID:23390185 PMID:30060766; (biallelic; Muscular dystrophy-dystroglycanopathy (congenital with brain and eye anomalies), type A, 7 614643; Muscular dystrophy-dystroglycanopathy (limb-girdle), type C, ); (biallelic; Muscular dystrophy-dystroglycanopathy (congenital with brain and eye anomalies), type A, 7, MIM#614643) PMID:28688748 PMID:30060766
- CRYAB: amber, (monoallelic; Myopathy, myofibrillar, 2, MIM# 608810) PMID:32420686
